17-beta-hydroxysteroid dehydrogenase (NAD+) activity
Homo sapiens, Gene Ontology annotations

Catalysis of the reaction: a 17-beta-hydroxysteroid + NAD+ = a 17-oxosteroid + NADH + H+.

Identifier: GO:0044594
Parent terms: is a steroid dehydrogenase activity, acting on the CH-OH group of donors, NAD or NADP as acceptor
Child terms with annotated genes: testosterone dehydrogenase (NAD+) activity (8)
Aspect: molecular function
Evidence codes: IDA direct assay; IEA electronic annotation

Genes annotated directly (1):
- HSD17B10 (hydroxysteroid 17-beta dehydrogenase 10): enables, IDA PMID:12917011; IEA

Genes annotated directly: enables, IEA (7):
- AKR1C1 (aldo-keto reductase family 1 member C1)
- AKR1C2 (aldo-keto reductase family 1 member C2)
- AKR1C3 (aldo-keto reductase family 1 member C3)
- AKR1C4 (aldo-keto reductase family 1 member C4)
- DHRS9 (dehydrogenase/reductase 9)
- HSD17B2 (hydroxysteroid 17-beta dehydrogenase 2)
- HSD17B8 (hydroxysteroid 17-beta dehydrogenase 8)

Further genes annotated to more specific terms (2):
- HSD17B1 (hydroxysteroid 17-beta dehydrogenase 1)
- HSD17B6 (hydroxysteroid 17-beta dehydrogenase 6)
